perineuronal net (GO:0072534)
Mus musculus, miEAA, GO Annotations indirect mature

microRNAs (45):
mmu-miR-10a-5p, mmu-miR-10b-5p, mmu-miR-1192, mmu-miR-1195, mmu-miR-129-5p, mmu-miR-136-5p, mmu-miR-143-3p, mmu-miR-15a-5p, mmu-miR-185-5p, mmu-miR-1892, mmu-miR-203-5p, mmu-miR-214-3p, mmu-miR-26a-5p, mmu-miR-290a-5p, mmu-miR-292a-5p, mmu-miR-297a-5p, mmu-miR-3074-2-3p, mmu-miR-3079-5p, mmu-miR-3089-5p, mmu-miR-30e-5p, mmu-miR-3100-3p, mmu-miR-324-3p, mmu-miR-339-5p, mmu-miR-340-5p, mmu-miR-3970,
mmu-miR-434-3p, mmu-miR-450b-5p, mmu-miR-466d-5p, mmu-miR-466i-5p, mmu-miR-466k, mmu-miR-466l-3p, mmu-miR-466l-5p, mmu-miR-495-3p, mmu-miR-504-5p, mmu-miR-5120, mmu-miR-542-3p, mmu-miR-546, mmu-miR-665-3p, mmu-miR-680, mmu-miR-690, mmu-miR-706, mmu-miR-758-3p, mmu-miR-761, mmu-miR-804, mmu-miR-9-5p
